# Kernicterus

Organism: Homo sapiens
Source: Harmonizome dataset DISEASES Text-mining Gene-Disease Association Evidence Scores 2025
Set type: disease
Association: gene-disease associations from automated text-mining of biomedical literature
Measurement: association by text-mining

Genes (95):
- UGT1A1 (UDP glucuronosyltransferase family 1 member A1)
- UGT1A10 (UDP glucuronosyltransferase family 1 member A10)
- UGT1A8 (UDP glucuronosyltransferase family 1 member A8)
- UGT1A4 (UDP glucuronosyltransferase family 1 member A4)
- UGT1A7 (UDP glucuronosyltransferase family 1 member A7)
- UGT1A6 (UDP glucuronosyltransferase family 1 member A6)
- G6PD (glucose-6-phosphate dehydrogenase)
- H6PD (hexose-6-phosphate dehydrogenase/glucose 1-dehydrogenase)
- UGT1A5 (UDP glucuronosyltransferase family 1 member A5)
- UGT2A2 (UDP glucuronosyltransferase family 2 member A2)
- UGT1A3 (UDP glucuronosyltransferase family 1 member A3)
- UGT2B11 (UDP glucuronosyltransferase family 2 member B11)
- UGT2B28 (UDP glucuronosyltransferase family 2 member B28)
- UGT2B10 (UDP glucuronosyltransferase family 2 member B10)
- UGT2A3 (UDP glucuronosyltransferase family 2 member A3)
- UGT1A9 (UDP glucuronosyltransferase family 1 member A9)
- UGT2B4 (UDP glucuronosyltransferase family 2 member B4)
- UGT2B15 (UDP glucuronosyltransferase family 2 member B15)
- UGT2B17 (UDP glucuronosyltransferase family 2 member B17)
- ALB (albumin)
- UGT2B7 (UDP glucuronosyltransferase family 2 member B7)
- BLVRA (biliverdin reductase A)
- SLC35A2 (solute carrier family 35 member A2)
- RHD (Rh blood group D antigen)
- PKM (pyruvate kinase M1/2)
- EPB42 (erythrocyte membrane protein band 4.2)
- SLCO1B1 (solute carrier organic anion transporter family member 1B1)
- HMOX2 (heme oxygenase 2)
- SPTB (spectrin beta, erythrocytic)
- HMOX1 (heme oxygenase 1)
- OTOF (otoferlin)
- SLCO1B3 (solute carrier organic anion transporter family member 1B3)
- TTC4 (tetratricopeptide repeat domain 4)
- SPTA1 (spectrin alpha, erythrocytic 1)
- CNDP2 (carnosine dipeptidase 2)
- ALDH5A1 (aldehyde dehydrogenase 5 family member A1)
- ABCC2 (ATP binding cassette subfamily C member 2)
- PXDNL (peroxidasin like)
- PXDN (peroxidasin)
- RHCE (Rh blood group CcEe antigens)
- B3GAT2 (beta-1,3-glucuronyltransferase 2)
- PJVK (pejvakin)
- LY6G6D (lymphocyte antigen 6 family member G6D)
- ANK1 (ankyrin 1)
- ABCC1 (ATP binding cassette subfamily C member 1 (ABCC1 blood group))
- SLC4A1 (solute carrier family 4 member 1 (Diego blood group))
- PKLR (pyruvate kinase L/R)
- KLF1 (KLF transcription factor 1)
- GPT (glutamic--pyruvic transaminase)
- BLVRB (biliverdin reductase B)
- IL1B (interleukin 1 beta)
- NR1I2 (nuclear receptor subfamily 1 group I member 2)
- TNF (tumor necrosis factor)
- IL6 (interleukin 6)
- CYCS (cytochrome c, somatic)
- NT5C2 (5'-nucleotidase, cytosolic II)
- OXT (oxytocin/neurophysin I prepropeptide)
- DEFA1 (defensin alpha 1)
- AHSP (alpha hemoglobin stabilizing protein)
- GJB2 (gap junction protein beta 2)
- TOR1A (torsin family 1 member A)
- EHHADH (enoyl-CoA hydratase and 3-hydroxyacyl CoA dehydrogenase)
- HBE1 (hemoglobin subunit epsilon 1)
- EPO (erythropoietin)
- CRP (C-reactive protein)
- CALB1 (calbindin 1)
- DEFA1B (defensin alpha 1B)
- PPIG (peptidylprolyl isomerase G)
- CHD2 (chromodomain helicase DNA binding protein 2)
- GCDH (glutaryl-CoA dehydrogenase)
- EPB41 (erythrocyte membrane protein band 4.1)
- CYP1A1 (cytochrome P450 family 1 subfamily A member 1)
- PVALB (parvalbumin)
- CYP3A4 (cytochrome P450 family 3 subfamily A member 4)
- S100B (S100 calcium binding protein B)
- GUSB (glucuronidase beta)
- GAMT (guanidinoacetate N-methyltransferase)
- UGT2A1 (UDP glucuronosyltransferase family 2 member A1 complex locus)
- NAGS (N-acetylglutamate synthase)
- DIAPH3 (diaphanous related formin 3)
- MRGPRX4 (MAS related GPR family member X4)
- CYP1A2 (cytochrome P450 family 1 subfamily A member 2)
- NR1I3 (nuclear receptor subfamily 1 group I member 3)
- BTD (biotinidase)
- KEL (Kell metallo-endopeptidase (Kell blood group))
- SLC26A4 (solute carrier family 26 member 4)
- TIMM8A (translocase of inner mitochondrial membrane 8A)
- HP (haptoglobin)
- MAPT (microtubule associated protein tau)
- SGCE (sarcoglycan epsilon)
- TAAR8 (trace amine associated receptor 8)
- IL10 (interleukin 10)
- CASP3 (caspase 3)
- SLCO1A2 (solute carrier organic anion transporter family member 1A2)
- THAP1 (THAP domain containing 1)
